Organism: Homo sapiens
Source: Enrichr library Elsevier Pathway Collection
Set type: genes taking part in a curated pathway
Resource: http://www.transgene.ru/disease-pathways/

Genes (9):
CACNA1C, GNAI1, GNAQ, HRH1, HRH3, ITPR1, PLCB3, SNAP25, VAMP2

Gene set: HRH1/3 -> Synaptic Transmission
